negative regulation of membrane permeability
Rattus norvegicus, Gene Ontology annotations

Any process that stops, prevents or reduces the frequency, rate or extent of the passage or uptake of molecules by a membrane.

Identifier: GO:1905709
Parent terms: is a regulation of membrane permeability
Child terms with annotated genes: negative regulation of mitochondrial membrane permeability (21)
Aspect: biological process
Evidence codes: IEA electronic annotation; ISO sequence orthology

Genes annotated directly (4):
- Cldnd1 (claudin domain containing 1): involved in, IEA; ISO
- Heg1 (heart development protein with EGF-like domains 1): involved in, IEA; ISO
- Mir146a (microRNA 146a): acts upstream of, ISO
- Rasip1 (Ras interacting protein 1): involved in, IEA; ISO

Further genes annotated to more specific terms (21):
Acaa2, Bak1, Bcl2l1, Bcl2l2, Bnip3, Bok, Ckmt1, Dynlt1, Gclc, Hk2, Hspa1a, Hspa1b, Ier3, Mir106a, Mir17, Mpv17l, Nol3, Slc25a4, Slc25a5, Slc35f6, Tmem14a
